Adult_liver_stem_cell
Homo sapiens, Enrichr library Jensen TISSUES

Set type: genes or proteins expressed in a tissue or cell type
Resource: http://tissues.jensenlab.org/

Genes (20):
AFP, ALB, CD34, CTNNB1, DLK1, EPCAM, FOXL1, HGF, HNF4A, KIT, KRT18, KRT19, KRT7, KRT8, MIR4739, PROM1, PTPRC, TAT, TDO2, THY1
